# arc post DR

Organism: Caenorhabditis elegans
Source: Alliance of Genome Resources curated wild-type expression

Embryonic cell of pedigree ABaraaapaaa, interface between pharynx and hypodermis, form anterior part of the buccal cavity.

Genes expressed here (1):
- pha-4 (Defective pharyngeal development protein 4): (Nematoda Life Stage, in situ reporter) PMID:31525188

Identifier: WBbt:0004569
Synonyms: ABaraaapaaa
Parent terms: is a posterior arcade cell; is a embryonic cell
